NRBP2 (nuclear receptor binding protein 2)
Homo sapiens, KEA3, GTEx.coexp library

Content: genes co-expressed with the kinase across GTEx samples

Co-expressed genes (300):
AHR DOCK1 CDK9 ZNF177 RASGEF1C AHNAK DRP2 APOD NPHP3 LINC01310 BIRC7 SORCS1 PTPRS SLITRK2 FAM178B IL1RAPL1 SSBP2 SMCO3 EMILIN3 KCTD7 TRPV1 XKR4 SHC4 ID2-AS1 TRPC1
CHL1-AS2 COL28A1 GNRH1 FA2H PMP22 STARD13 PLEKHA4 ITGB4 ZFP28 MINDY2 MIR657 LZTS2 FRS2 SEC22C TMPRSS5 GSTM2 U2SURP IGFBP6 QKI NEK1 WSB1 BCLAF3 SLC27A1 STARD9 NHS
CDC42BPA CD27-AS1 PAPLN EXOSC10 ZNF280D GATAD1 FOXD3-AS1 FAM66C TMOD2 TAFA5 SEMA3B MBNL2 DICER1 IGIP DDHD2 PRRG3 TTLL3 PTBP2 ZCCHC24 ENTPD2 TET1 ASPA GAB1 JAM3 ABCA2
PLSCR4 SPAG9 LMO7DN-IT1 ARMCX4 SH3PXD2A FER CAB39L EXD3 DMTF1 ABCA8 LCAT KIDINS220 CAHM GLI1 SORCS2 SLC25A27 ANGPTL7 SBSPON SPRY2 CHL1-AS1 BICD1 FAXDC2 ACBD4 CYP2U1 PRX
PHLDA3 CHL1 ZNF251 MPZ PLXNB3 CLDN19 LGI4 CHADL PPP1R9A PCBP4 PMP2 SYT10 TNS3 SEMA4C SAP30BP ARHGAP19 STX16 SOX8 STK32A TSPAN15 RTKN ARHGEF37 LENG8 MIA KCNMB4
CNP WNT6 SPTBN1 ARHGEF26 PRMT2 SENP6 GPR173 EZH1 RBM11 ZNF536 GAL3ST1 CDC14B PLLP DHH MATN2 INTU FOXD3 KANK4 PRICKLE1 S100B EFS MAP4K5 FLNB ZNF83 BBS2
GABPB2 LRCH3 THSD7A KIAA1755 SH3TC2-DT IL17B CARF TERF1 GAS2L3 NCMAP SLC25A48 ZNF512 ZRANB2 MVB12B EHBP1 MRPS31P5 SPTBN5 VWA1 PTPRU ARGLU1 TNRC6C PACS2 AGPAT4 SENP7 ENPP6
GJC3 ITGA6 OR6B2 RHBDF1 RBM5 TJP1 PRELID3A TSPAN11 EGFL8 GFOD3P ARHGAP39 NEK3 CD81 ZNF471 PTCH1 CEP290 NUMBL ARHGEF10 SECISBP2L LMO7DN PTPDC1 NRIP2 OR6B3 ADD1 LINC02473
KLHDC1 PER3 LTBP3 ZNF514 ABCA10 KCNQ1OT1 TTC28-AS1 AMT KIF19 GJC2 SOX10 MAPK8IP1 LHPP APBB2 DCUN1D4 TJAP1 ATXN2 FMNL2 MICAL3 PLXNB1 HERC2P9 BMPR1B LTBP4 HGSNAT CASKIN2
GEMIN8 SRRM1 CREBZF LMTK1 RBM25 GLDN TMEM8B SEC14L5 BLTP1 FBXO17 PARD3B FGD5-AS1 SFSWAP ITGB8 ZDHHC17 ZDHHC8 PHF2 PHLDB1 DDX17 MICALL2 ZFP14 INF2 LCTL TAB1 SFRP5
HSPA12A C1orf198 SEMA5A ZNF532 AADAT TNS2 ZNF767P SLC16A8 CSAD CPLANE1 POGZ SH3TC2 ZC2HC1A CNTF INSC GK5 GRIK3 TUBA1A ABCA9 GSN-AS1 HMGB1 FMR1 PRIMA1 ZNF638 EPB41L2
NFASC CCDC82 HNRNPDL GFRA3 ZBTB4 COL16A1 MPDZ GFRA1 FIGN KCNK12 ZMAT1 TTC14 BMP8B SCN7A ARHGAP12 TMEM72-AS1 CADM4 ARHGEF25 ANKRD65 ADD3 TBC1D9B DCLK3 NGFR CDH19 LMCD1-AS1
